Gene list: elastin
Species: Homo sapiens
Database: Harmonizome dataset GeneRIF Biological Term Annotations
Description: A component of the extracellular matrix that enables the matrix to recoil after transient stretching. (Gene Ontology, GO_0030023)
Set type: biological term
Association: gene-biological term associations from literature-supported statements describing functions of genes
Measurement: association by literature curation

Genes (40):
EFEMP2, MMP12, LTBP4, LTBP2, TNXB, MAPK1, IL1B, LOXL2, GLB1, CST3, IGF1R, NR3C2, NCF1, MMP1, MAPK3, VCAN, FKBP10, COL1A1, LOXL1, FBLN5, EBP, MFAP2, TIMP1, CCN2, HGF,
HRAS, FBN1, BGN, CLU, MFGE8, ELN, MIR29A, MIR29C, PI3, FN1, LIMK1, MMP9, HBEGF, MMP2, LOX
